memory
Homo sapiens, Harmonizome dataset GeneRIF Biological Term Annotations

The activities involved in the mental information processing system that receives (registers), modifies, stores, and retrieves informational stimuli. The main stages involved in the formation and retrieval of memory are encoding (processing of received information by acquisition), storage (building a permanent record of received information as a result of consolidation) and retrieval (calling back the stored information and use it in a suitable way to execute a given task). (Gene Ontology, GO_0007613)

Set type: biological term
Association: gene-biological term associations from literature-supported statements describing functions of genes
Measurement: association by literature curation

Genes (419):
CLSTN2 KLRF1 CTSB GBA1 F2 CHRNA5 CR1 IL24 P2RX7 CORO1A MIR125B1 IL15RA INPP5D HDAC4 MUC1 FCRL2 GSTM1 C3 PTPN5 WWC1 IL1R1 LPL CD47 PPARG DNMT3A
CNR1 MCL1 IL12A CHRNA3 FLT3LG PIK3CD SHANK1 SERPINA1 ITGB1 CXCL11 BCL2L11 GNLY GRIN2A ADRA2B FOXO3 DISC1 CLU HSPB1 FCGR2A ZNF804A LEP TNFRSF9 MMP9 DRD1 ITGB7
LIFR CTNNBL1 RLN3 LY75 AQP4 GSK3B PTPN6 ADRA2A IL15 CHRNB4 DRD3 TNFSF10 PAX6 POMC ADA TMC8 SELL ANK3 ERBB3 LMO2 ATP2C2 CCL22 IL6 NCAM1 CCL4
CD40LG IL2 PICALM IGFBP7 CXCR5 CADPS2 IL6R GRIN3A FUS ERAP1 CAMK1 CCR8 PLAU POU5F1 KDM5C TSLP CCR6 CXCR3 IL17A SAG TNFRSF13B TRD BMP7 ESR1 PDYN
IL1RN IL18 DNMT1 PSEN1 ADRA1A IL7R TOMM40 SLC8A3 ACKR3 ICOS TNFRSF18 PPP1R17 B3GAT1 BIN1 KMT2A KDR ITGAE FAS SLC6A4 GRIN2B GDNF ACE PBX1 CD28 NF1
CHRFAM7A BCL2L1 SPI1 ADORA2A RET CFLAR RICTOR DAO GAL NRG1 CSMD1 CDKN1A PTGS2 ITGA1 HTR1A PTPRJ SELP FASLG HDAC5 ADRB2 SOD1 TLR9 DLL1 TLR2 ADCY8
IL7 VAV1 H4C16 BBC3 NTRK2 LNPEP BCR MTCP1 SERPINE1 UBB ABCB1 IL4 F2R DOCK8 PLAT TRG TBX1 BACH2 ZAP70 TNFRSF17 KMT2B IL12B CCL17 ICOSLG IL22
TAC1 SYK BDNF CCR7 KLK8 RGS4 COMT BCL6 CD200R1 IFNA1 PDE5A GPX1 AR PDCD1LG2 SMAD3 FTO PRDM1 CCL21 DCX LMX1A OPN5 GHRL TPPP CCR4 KCNK10
TNF MAPT SNCA FCRL4 CCL3 TARDBP DTNBP1 MIR17HG MAOA DRD4 CASK FOXP3 PTPRC KLRK1 GCG NOS2 CACNA1C MAPK1 BRAF SORCS1 CX3CL1 IL10 IL12RB1 GAD2 PMAIP1
GPR61 FCGR2B DBH ARVCF IFNG TTBK1 SLC25A5 CCL20 PRKCA MSC CCR5 CD300A SLC6A3 CD5 HTR6 SAMHD1 TNFSF4 TXNRD2 TGFB1 CTLA4 ENO2 JUN TCF4 TCL1A MBD2
CMIP APP ID2 IFI16 IL9 PRNP CAMK4 NRGN PFN1 ABCA7 RAPGEF4 CD27 EIF2AK1 GZMB CCL5 F8 NOS3 CD80 TBX21 CD4 IL2RG HBA1 TLR1 IL2RB HAVCR2
GRM3 PSEN2 CD40 GH1 NR3C2 TLR7 DICER1 SLC2A9 IL25 EID1 NQO2 AKT1 DGKZ HTR2A CNTF SIRT1 BMI1 STAT3 ERBB4 FOS HDAC3 CAPN1 TRB CXCL10 HPS4
RHD CD300C DAOA DGKA BAIAP2 DCDC2 IL23A PSIP1 IFNGR1 SEMA3A CD8A MTHFR KMO CDK5R1 CD8B LGALS1 CCL18 CAMTA1 HOXA13 IL27 BACE1 TREM2 IL21R ACHE IL4I1
EFNB3 TK1 VEGFA CETP OXTR PRTN3 NPC1 MIR21 KCNA3 FCER2 NR3C1 CD2 MIR34C CRTC1 CHRNA4 PRKACA BMP6 CXCR4 CHAT TNFRSF4 IL1B MTMR6 ITM2B SPN FMR1
PTPRO PDCD1 CREB1 CRBN ADD1 IFN1@ RTN4R DOP1B CD274 APOC1 FOXO1 CDH13 CREM CRP TLR4 IDO1 CDK5 CLEC2B CCNT1 NGFR ANKK1 MYD88 IL1RAPL1 ALOX12 TLR3
SOD2 KIR2DL2 NTSR1 DRD2 SELPLG SCN1A KLRG1 IL21 IL2RA TLR5 CDK9 TNFSF13 CX3CR1 PRF1 NFKB1 TLR8 CBL MECP2 HTR7 TAC4 APOBEC3G AICDA NETO1 S100B PDE9A
APOE RORC POLH STAT1 PCLO IRF4 DNAAF4 NLRP3 ADCY1 TNFRSF8 INS EOMES MIR223 ERAP2 TACR3 JAKMIP1 LAMP1 CHRNA7 FGF2
